# response to insulin-like growth factor stimulus

Organism: Rattus norvegicus
Source: Gene Ontology annotations
Aspect: biological process
Evidence codes: IEP expression pattern; ISO sequence orthology; ISS sequence or structural similarity

Any process that results in a change in state or activity of a cell or an organism (in terms of movement, secretion, enzyme production, gene expression, etc.) as a result of an insulin-like growth factor stimulus.

Genes annotated directly (10):
- Bcl2 (BCL2, apoptosis regulator): involved in, IEP PMID:33574912
- App (amyloid beta precursor protein): involved in, IEP PMID:33574912
- Xbp1 (X-box binding protein 1): involved in, ISS; ISO
- Casp3 (caspase 3): involved in, IEP PMID:33574912
- Igfbp3 (insulin-like growth factor binding protein 3): involved in, IEP PMID:8776722
- Bax (BCL2 associated X, apoptosis regulator): involved in, IEP PMID:33574912
- Bace1 (beta-secretase 1): involved in, IEP PMID:33574912
- Phex (phosphate regulating endopeptidase X-linked): involved in, IEP PMID:11064151
- Akt1 (AKT serine/threonine kinase 1): involved in, ISS
- Gsk3b (glycogen synthase kinase 3 beta): involved in, IEP PMID:17686886

Identifier: GO:1990418
Parent terms: is a response to hormone
